Organism: Homo sapiens
Source: ChEA3 tissue library, innate immunity
Content: genes co-expressed with the factor in samples of this tissue

Co-expressed genes (300):
TBK1, ABI1, RP2, MORC3, SAMSN1, IL10RA, GORAB, TANK, IRF2, GPR141, CYLD, RFFL, SPPL2A, SRGN, PNRC1, TMEM50A, COQ10B, SLC31A2, CYTH1, ZNFX1, N4BP1, ZNF267, PSEN1, VRK2, MCTP1,
PLSCR1, BACH1, RNF13, TDRD7, STX11, ARHGEF11, NSUN3, CFLAR, IFIH1, PLEKHF2, JAK1, TNFAIP3, STAT5B, CASP10, XRN1, ZNF277, TMEM140, RNF19B, RIC1, OSER1, CH17-472G23.4, MXD1, PPP1R3D, TRPA1, RP11-111K18.1,
DYNLT3, STX17, NBN, CMAHP, DOCK4, PRXL2C, BLZF1, CTBS, APOL6, NFE2L2, CD274, RIPK2, ADPGK, DCP1A, CASP7, TMEM123, TOR1B, ELK1, NAMPT, DDX60L, NEK7, DNAJB9, GAB2, GK, BTN2A1,
PDCD10, DSE, ACOT9, MAT2B, PARP14, TFEC, STOM, SP100, PARP9, UBE2Z, TENT2, SGK3, PPP1R15B, DDX60, ANTXR2, GCH1, SLC41A2, RHBDF2, RP11-611O2.3, PIK3AP1, IER5, NDST2, CDK7, ELOVL7, FBXL3,
EXOC8, SLC71A1, ZNF350, KCTD21, SUSD6, EPG5, SAT1, B2M, ZNF410, AMBRA1, DNAJB6, NRBF2, SGMS1, RNF114, AQP9, TRIM26, ARAP2, TICAM2, USP15, RBM43, UBE2D1, GRAMD1A, ADPRH, KLF9, TEC,
RIPK1, MICB, N4BP2L1, KHNYN, SLFN5, B4GALT1, PCGF5, TIPARP, DNAJC3, PLAGL1, ZNRF2, BMAL2, MTF1, SWT1, DTX3L, ELF4, SAV1, AIM2, PDE4B, TNFAIP6, RAP2C, CMPK2, XBP1, PDE4DIP, TLDC2,
CLIC4, TRIM34, RNFT1, FICD, IRAK2, ZNF230, HCG4P11, PLA2G4A, ANKRD49, CASP4, CCNYL1, CD80, STAT3, STAT2, BIRC2, CYRIA, TRIM38, ZC3H12A, LACTB, YPEL2, HIF1A, SMCR8, IL4R, CGAS, RAPGEF2,
CHMP5, PTPN1, SP140L, BCL10, SLC35B3, MEFV, PNPLA8, DCUN1D3, TNFSF13B, SOD2, BTD, HSD17B11, GBP3, ATF6, CYREN, DENND5A, RASSF3, MASTL, C3orf38, ZBTB22, RIGI, CCDC126, XAF1, PATL1, RBM7,
ELF1, HERPUD2, HELZ2, PPTC7, DHX58, IFI44, NFKB1, TMX1, KLHL21, FNIP2, IL15RA, KDM6A, MAP3K8, IFIT5, CR1L, FUT4, LYSMD2, RNF149, TNFAIP8, NCOA4, TRAF3IP2, ERO1B, ASB7, SLC26A2, DAPK1,
NBPF8, PELI1, TENT5A, WASHC4, ANO6, HERC5, KYNU, ARL8B, ZBTB43, EPSTI1, SLAMF7, ENTPD7, PRLR, TNFAIP2, CARD6, HIVEP2, DRAM1, LRCH1, GJB2, RELA, HCAR2, PSTPIP2, FMO4, NAT1, HLA-F,
LITAF, HERC6, LAP3, NT5C2, KAT5, TGIF1, IL1R1, PHACTR2, PLD1, CD44, C5orf15, PTGS2, ST3GAL1, GCC1, RIN2, IRF1, TBC1D9, FAS, CD53, DHX8, AP3B1, XXBAC-BPG116M5.17, GBP1, CMTM6, STK3,
TBC1D23, RAB8B, LYN, RTP4, JAK2, WDR20, RABGEF1, SAMTOR, STAT4, TRAF1, ABTB2, DENND4A, TMEM62, RNF144B, MGAT2, NMI, HSPE1-MOB4, GS1-114I9.3, STK17A, LATS2, ZNF654, ANXA7, NECAP2, SNX15, RBM48

Transcription factor: HBP1 (HMG-box transcription factor 1)
